# small intestine lamina propria

Organism: Mus musculus
Source: Alliance of Genome Resources curated wild-type expression
Aspect: anatomical structure

Genes expressed here (15):
- Adgre1 (adhesion G protein-coupled receptor E1): (TS27, immunohistochemistry) PMID:9560474
- Axl (AXL receptor tyrosine kinase): (TS28, RNA in situ) PMID:1320243
- Lfng (LFNG O-fucosylpeptide 3-beta-N-acetylglucosaminyltransferase): (TS26, RNA in situ) PMID:12617809
- Trpv1 (transient receptor potential cation channel, subfamily V, member 1): (TS28, immunohistochemistry) PMID:16142452
- Mrc1 (mannose receptor, C type 1): (TS27, immunohistochemistry) PMID:9560474
- Notch3 (notch 3): (TS26, RNA in situ) PMID:12617809
- Vsir (V-set immunoregulatory receptor): (TS28, immunohistochemistry) PMID:21768399
- Jag2 (jagged 2): (TS26, RNA in situ) PMID:12617809
- Zeb1 (zinc finger E-box binding homeobox 1): (TS28, immunohistochemistry) PMID:42121129
- Jag1 (jagged 1): (TS26, RNA in situ) PMID:12617809
- Gsn (gelsolin): (TS28, immunohistochemistry) PMID:9819354
- Dll4 (delta like canonical Notch ligand 4): (TS26, RNA in situ) PMID:12617809
- Aldh1a3 (aldehyde dehydrogenase family 1, subfamily A3): (TS24, RNA in situ) PMID:11744377
- Mfng (MFNG O-fucosylpeptide 3-beta-N-acetylglucosaminyltransferase): (TS26, RNA in situ) PMID:12617809
- Tnc (tenascin C): (TS28, immunohistochemistry) PMID:2461951

Further genes annotated to more specific terms (1):
Fn1

Identifier: EMAPA:35779
Parent terms: is a intestine lamina propria; part of small intestine mucosa
Child terms with annotated genes: duodenum lamina propria (2)
